Organism: Homo sapiens
Source: miEAA, GO Annotations indirect mature

microRNAs (56):
hsa-miR-1-3p, hsa-miR-1199-5p, hsa-miR-1224-5p, hsa-miR-1245a, hsa-miR-1245b-5p, hsa-miR-1252-3p, hsa-miR-1277-5p, hsa-miR-1294, hsa-miR-140-3p, hsa-miR-141-3p, hsa-miR-150-5p, hsa-miR-16-5p, hsa-miR-186-3p, hsa-miR-190a-3p, hsa-miR-200a-3p, hsa-miR-205-5p, hsa-miR-212-5p, hsa-miR-30a-5p, hsa-miR-3142, hsa-miR-3150b-3p, hsa-miR-3163, hsa-miR-342-3p, hsa-miR-377-5p, hsa-miR-378a-5p, hsa-miR-3915,
hsa-miR-410-3p, hsa-miR-4312, hsa-miR-4422, hsa-miR-4433b-3p, hsa-miR-449b-3p, hsa-miR-4650-5p, hsa-miR-4689, hsa-miR-4724-3p, hsa-miR-4757-5p, hsa-miR-4784, hsa-miR-5011-5p, hsa-miR-548l, hsa-miR-548n, hsa-miR-6083, hsa-miR-6086, hsa-miR-640, hsa-miR-6513-3p, hsa-miR-655-5p, hsa-miR-6744-3p, hsa-miR-6751-3p, hsa-miR-6778-3p, hsa-miR-6782-3p, hsa-miR-6790-3p, hsa-miR-6807-5p, hsa-miR-6821-3p,
hsa-miR-6835-3p, hsa-miR-6858-5p, hsa-miR-6878-3p, hsa-miR-8079, hsa-miR-9-3p, hsa-miR-92a-3p

microRNA set: tRNA re-export from nucleus (GO:0071528)
